Organism: Mus musculus
Source: Mouse Genome Informatics, Mammalian Phenotype annotations of single-gene genotypes

Genes whose perturbation gives this phenotype (9):
- Col4a3 (collagen, type IV, alpha 3): Col4a3<tm1Dec>/Col4a3<tm1Dec> PMID:9682811
- Fas (Fas cell surface death receptor): Fas<lpr>/Fas<lpr> PMID:8793508
- Fzd4 (frizzled class receptor 4): Fzd4<tm1Nat>/Fzd4<tm1Nat> PMID:15035989
- Gjb6 (gap junction protein, beta 6): Gjb6<tm1Kwi>/Gjb6<tm1Kwi> PMID:17400755
- Kit (Kit proto-oncogene receptor tyrosine kinase): Kit<W-v>/Kit<W-v> PMID:5473311; Kit<Wads>/Kit<Wads> PMID:15731517; Kit<W-v>/Kit<W-v> PMID:1490901
- Ndp (Norrie disease (pseudoglioma) (human)): Ndp<tm1Wbrg>/Y PMID:12040033
- S1pr2 (sphingosine-1-phosphate receptor 2): S1pr2<tm1Rlp>/S1pr2<tm1Rlp> PMID:17284444; S1pr2<stdf>/S1pr2<stdf> PMID:27383011
- Scarb2 (scavenger receptor class B, member 2): Scarb2<tm1Psa>/Scarb2<tm1Psa> PMID:16901941
- Tspan12 (tetraspanin 12): Tspan12<tm1Wye>/Tspan12<tm1Wye> PMID:19837033

Phenotype: abnormal stria vascularis vasculature morphology
any structural anomaly of the blood vessels supplying the stria vascularis in the cochlea of the inner ear
Identifier: MP:0004368
Synonyms: abnormal stria vascularis blood vessel morphology; abnormal strial vascularization
Parent terms: is a abnormal stria vascularis morphology; is a abnormal blood vessel morphology
